# regulation of lens fiber cell differentiation

Organism: Homo sapiens
Source: miEAA, miRPathDB GO Biological process mature

microRNAs (8):
hsa-miR-222-3p, hsa-miR-34a-5p, hsa-miR-200b-3p, hsa-miR-153-3p, hsa-miR-429, hsa-miR-200c-3p, hsa-miR-181a-5p, hsa-miR-221-3p
